Horizontal gaze palsy with progressive scoliosis
Homo sapiens, Orphanet rare diseases and associated genes

Horizontal gaze palsy with progressive scoliosis (HGPPS) is a rare congenital autosomal recessive disease, presenting in children and adolescents, and characterized by progressive scoliosis along with the absence of conjugate horizontal eye movements and associated with failure of the somatosensory and corticospinal neuronal tracts to decussate in the medulla.

Identifier: ORPHA:2744
Parent terms: is a Syndrome with a brainstem malformation as a major feature; is a Dysostosis with predominant vertebral and costal involvement; is a Genetic syndrome with a central nervous system malformation as a major feature; is a Genetic syndrome with a brainstem malformation as a major feature; is a Syndromic genetic disorder with strabismus; is a Other syndrome with a central nervous system malformation as a major feature; is a Syndromic disorder with strabismus

Associated genes (2):
- DCC (DCC netrin 1 receptor): disease-causing germline mutation(s), PMID:28250456
- ROBO3 (roundabout guidance receptor 3): disease-causing germline mutation(s)
